Gene group: Wnt family (WNT)
Species: Homo sapiens
Database: HGNC gene groups
Description: The Wnt protein family includes a large number of cysteine-rich glycoproteins. The Wnt proteins activate signal transduction cascades via three different pathways, the canonical Wnt pathway, the noncanonical planar cell polarity (PCP) pathway, and the noncanonical Wnt/Ca2+ pathway.
Identifier: HGNC group 360
Parent terms: subgroup of Receptor ligands

Members (19):
- WNT1 (Wnt family member 1)
- WNT10A (Wnt family member 10A)
- WNT10B (Wnt family member 10B)
- WNT11 (Wnt family member 11)
- WNT16 (Wnt family member 16)
- WNT2 (Wnt family member 2)
- WNT2B (Wnt family member 2B)
- WNT3 (Wnt family member 3)
- WNT3A (Wnt family member 3A)
- WNT4 (Wnt family member 4)
- WNT5A (Wnt family member 5A)
- WNT5B (Wnt family member 5B)
- WNT6 (Wnt family member 6)
- WNT7A (Wnt family member 7A)
- WNT7B (Wnt family member 7B)
- WNT8A (Wnt family member 8A)
- WNT8B (Wnt family member 8B)
- WNT9A (Wnt family member 9A)
- WNT9B (Wnt family member 9B)
